microRNA set: ZDHHC2
Species: Homo sapiens
Database: miEAA, NPInter mature

microRNAs (51):
hsa-miR-101-3p, hsa-miR-1206, hsa-miR-124-3p, hsa-miR-127-3p, hsa-miR-130a-3p, hsa-miR-130b-3p, hsa-miR-148b-3p, hsa-miR-153-3p, hsa-miR-154-3p, hsa-miR-187-3p, hsa-miR-19a-3p, hsa-miR-19b-1-5p, hsa-miR-19b-2-5p, hsa-miR-21-3p, hsa-miR-27b-3p, hsa-miR-297, hsa-miR-300, hsa-miR-301a-3p, hsa-miR-301b-3p, hsa-miR-3149, hsa-miR-335-3p, hsa-miR-337-3p, hsa-miR-33a-3p, hsa-miR-3666, hsa-miR-371a-3p,
hsa-miR-373-3p, hsa-miR-374b-3p, hsa-miR-381-3p, hsa-miR-382-3p, hsa-miR-4295, hsa-miR-4325, hsa-miR-4330, hsa-miR-448, hsa-miR-454-3p, hsa-miR-506-3p, hsa-miR-513a-3p, hsa-miR-515-3p, hsa-miR-519e-3p, hsa-miR-543, hsa-miR-545-3p, hsa-miR-548m, hsa-miR-548x-3p, hsa-miR-561-3p, hsa-miR-577, hsa-miR-580-3p, hsa-miR-586, hsa-miR-590-3p, hsa-miR-603, hsa-miR-616-3p, hsa-miR-653-5p,
hsa-miR-675-3p
